Organism: Homo sapiens
Source: DoRothEA, low-confidence levels D and E
Confidence scale: A (highest, curated) to E (lowest, predicted from motifs or co-expression)

Confidence E, positive mode of regulation (568):
AAMP, ABCA2, ABCB9, ABCD1, ACAD9, ACAP3, ADAM11, ADGRL1, AHDC1, AIDA, AKT2, ALKBH6, ANAPC1, ANAPC2, ANKRD11, ANKRD52, ANKS6, ANXA9, AP3D1, AP5S1, AP5Z1, APC2, APEH, APOM, AREL1,
ARFGAP2, ARHGAP1, ARHGAP33, ARHGAP39, ARHGEF11, ARHGEF18, ARMCX4, ASB1, ASMTL, ASPDH, ATAT1, ATF6B, ATG2A, ATP6V1D, ATXN7L3, BAHCC1, BAP1, BBS5, BEAN1, BEST4, BRAT1, BRD1, BRD9, BRF1, BTBD9,
C1orf159, C6orf136, CACNA1C, CACNA1D, CAD, CAMK2G, CBX6, CC2D1A, CCAR2, CCDC106, CCDC120, CCDC142, CCDC188, CCDC57, CCDC85C, CCER2, CDAN1, CDC42BPG, CDK20, CDK9, CELSR2, CELSR3, CEP170B, CES2, CFAP410,
CHD3, CHD8, CHERP, CHMP6, CIAO1, CIC, CIRBP, CLCN2, CLCN7, CLUH, CMPK1, CMTR1, CNP, COG8, COL7A1, COPS2, COQ4, COQ6, COQ8B, CRIPT, CRTC1, CTTN, CUEDC1, CUL7, CUL9,
CYP2A6, DAGLA, DBNL, DCAF15, DCAF5, DCHS1, DDR1, DDX54, DEPDC5, DGCR2, DGCR8, DGKQ, DHDDS, DHX30, DHX38, DHX57, DIAPH2, DIDO1, DIPK1B, DIS3L2, DMWD, DNAAF5, DNAJC1, DNMT1, DNMT3A,
DNPEP, DOP1A, DPH1, DRC4, DRG2, DUS1L, DUS3L, DVL2, DVL3, EDC4, EHMT2, ELAC2, EMC10, EME2, EML3, ENDOV, ENOSF1, EPHB4, EPRS1, ERBB2, ERCC3, ERMAP, EVI5L, EXO5, EXOC3,
EXOC7, FAAH, FAAP100, FAM120C, FAM186B, FAM219B, FBRS, FBXL18, FBXL19, FBXO41, FBXW9, FGD1, FIZ1, FKRP, FRS3, FSCN2, FUS, FZR1, GATD1, GCN1, GET4, GHRL, GIGYF1, GIPC1, GLI3,
GLRX2, GOLGA2, GOLGA8R, GP1BA, GPAA1, GPR173, GPRASP1, GPS1, GRIN2C, GRIN3A, GRM2, GTF2E2, GTF3C1, GTF3C2, GTPBP3, H1-7, HACL2, HAUS7, HCFC1, HDAC3, HECTD3, HEXIM1, HGSNAT, HIF1AN, HMGXB3,
HPS4, HTT, HYI, IDH3G, IFT122, IFT27, ILF3, INCA1, INHA, INTS1, IPO9, IQCE, ITGB7, IVD, JAKMIP3, KATNB1, KATNIP, KCNC3, KDELR2, KDM1A, KDM2A, KDM2B, KDM4A, KGD4, KIF22,
KIFC2, KLHL22, KMT2B, KMT2D, L3MBTL1, L3MBTL2, LASP1NB, LDB1, LENG8, LEPROTL1, LLGL1, LMF1, LRCH4, LRRC41, LRRC47, LRRC56, LSS, LTB4R2, LTO1, LY6G5B, MAGED1, MAN1B1, MAN2A2, MAP2K7, MAPKBP1,
MARCHF9, MASP2, MAU2, MBD6, MC1R, MCM3AP, MCRS1, MDC1, MED21, MED22, MED24, MEGF8, MEN1, MGRN1, MLST8, MOGS, MPPE1, MROH8, MRPL2, MSH5, MST1, MTA1, MTHFR, MTMR1, MTMR4,
MTX1, MYBBP1A, MYL5, MYO18A, MYO19, NAA40, NBEAL2, NDOR1, NDUFA11, NEK8, NELFCD, NEURL4, NICN1, NIPSNAP1, NIT2, NLGN2, NLRX1, NOL6, NOL9, NOP9, NOXA1, NPEPL1, NRDE2, NRSN2, NUDT22,
NUP214, NYNRIN, OBSCN-AS1, OBSL1, OGFOD2, OGFOD3, OGG1, ORAI2, OXA1L, OXLD1, P2RY11, P4HTM, PACS1, PAK4, PALD1, PAQR7, PATZ1, PBX2, PCIF1, PCNX3, PDCD10, PDCD6, PDE6B, PELP1, PEX10,
PFAS, PGAP3, PHF12, PI4KB, PIAS3, PIDD1, PIERCE1, PIGG, PIGO, PIGQ, PLEC, PLEKHG5, PLXNB1, PLXNB2, PMF1, PMPCA, POLR3A, POM121, POMT1, PORCN, POU2F2, PPIL2, PPP1R26, PPP2R3C, PPP6R2,
PRDM11, PRKRIP1, PRMT7, PRPF31, PRPF40B, PRR12, PRR22, PRRC2A, PRRT3, PSEN2, PSKH1, PTCD1, PTGES2, PTK7, PTPN23, PTPRS, QRICH1, RAB6A, RABL6, RAI1, RANBP3, REPIN1, RERE, RHBDD3, RHNO1,
RHOF, RIC8A, RNF112, RNF123, RNF224, RNF31, RPTOR, RPUSD1, RREB1, RSPH4A, RTEL1, RTEL1-TNFRSF6B, RTL10, RUSF1, RXRB, SAMD10, SAPCD1, SARM1, SARS2, SBF1, SCAF1, SCAMP4, SCAP, SEC24C, SEMA4G,
SETD1A, SETD1B, SETD6, SGSH, SGSM2, SH2B1, SHCBP1, SIN3B, SIRT3, SIVA1, SLC23A2, SLC26A1, SLC26A10P, SLC2A11, SLC34A3, SLC35H1, SLC66A1, SLC9A1, SLC9A5, SLC9A8, SMARCC2, SMARCD1, SMARCD3, SMIM10L2A, SMPD4,
SMYD5, SNAPC4, SNRNP200, SNX29, SNX3, SNX8, SOX12, SPEG, SPG7, SPNS1, SPPL2B, SPRYD4, SPTBN4, SREBF2, STK16, STK25, STK35, STRIP1, STX16-NPEPL1, SUOX, SUPT6H, SUV39H1, SWSAP1, SZT2, TAB1,
TAF6L, TAOK2, TARBP1, TBC1D10C, TBC1D9B, TBL3, TCF25, TCF3, TECTA, TEDC2, TELO2, TIGD5, TIMCC, TKFC, TMED5, TMEM129, TMEM134, TMEM177, TMEM198, TMEM201, TMEM222, TMEM256-PLSCR3, TMEM94, TNPO2, TNRC18,
TOM1L2, TRAP1, TRAPPC12, TRIM41, TRIOBP, TRIP6, TRMT2A, TRMT44, TRRAP, TSC2, TSNARE1, TSSK4, TTC34, TTC8, TUBGCP5, TYK2, TYSND1, UBAP1L, UBE2B, ULK3, UNC5CL, UNC93B1, UPF3A, UPK3B, UQCC5,
URGCP, UROD, USP19, USP20, USP22, USP5, VAC14, VANGL2, VMAC, VPS11, VPS26B, VPS39, VPS4A, VPS52, VPS9D1, WDR24, WDR5, WDR55, WDR59, WDR90, WDR91, ZBED10P, ZBTB12, ZBTB22, ZBTB40,
ZBTB47, ZC3H4, ZC3H7B, ZDHHC1, ZDHHC24, ZFYVE26, ZGPAT, ZMYM3, ZMYND15, ZMYND19, ZNF142, ZNF251, ZNF316, ZNF324, ZNF324B, ZNF335, ZNF362, ZNF384, ZNF446, ZNF469, ZNF497, ZNF500, ZNF517, ZNF554, ZNF587B,
ZNF628, ZNF629, ZNF641, ZNF687, ZNF707, ZNF710, ZNF740, ZNF747, ZNF783, ZNF784, ZNF821, ZNF837, ZNF839, ZSCAN1, ZSCAN25, ZSWIM5, ZSWIM8, ZZEF1

Transcription factor: ZNF512B (zinc finger protein 512B)
